Organism: Homo sapiens
Source: ChEA3 tissue library, liver
Content: genes co-expressed with the factor in samples of this tissue

Co-expressed genes (300):
FAM221A, CPB2, CARF, PTGR2, CCDC198, CCDC125, CCDC158, ZNF619, LDLRAD4, GTPBP10, CEP43, C8A, AC008074.1, ABCA5, C4BPA, KIF19, LRRC2, ABHD18, N4BP2L2, NUGGC, SDR42E1, ABCA9, ACAD11, ANGPTL3, C4BPB,
NUDT6, GNA14, HYKK, STIMATE-MUSTN1, ZNF540, APOH, CCDC38, RPP14, ZNF844, DACH1, ARSG, NAALADL2, TMEM176B, VPS36, EVL, DECR1, REPS2, ADCY1, ZNF717, BTBD16, KCND3, SLCO1B7, C5orf63, FCN2, HAO2,
ZNF562, NFX1, NR1H4, TOM1L1, MPV17L, PARP11, ZNF736, GCKR, NSUN6, WDR31, C6, ST3GAL6, RRN3P1, PPM1A, ENOSF1, GARIN3P1, TDRD3, SEC62, NAIP, PER3, CD302, SERPINA10, CYP4V2, ADGRE4P, ABCC9,
TRIQK, PUS10, FAM149A, ZNF280D, SFXN2, ZNF700, GPHN, CRYZ, DLG2, COLEC10, CCL16, SLC2A2, ETFDH, FAH, F13B, XPNPEP3, ZC3H13, DNAJC16, GFOD2, ITIH1, C9orf43, IFT46, CLN5, SLC35A3, CES1P1,
AGXT2, RASGEF1B, AURKC, CFAP69, CP, L3MBTL4, TLR3, TDRD15, N4BP2L1, RP11-486B10.4, ALDH6A1, GLYATL1, CMYA5, CD200R1, ITGA9, USF3, PGR, LPAL2, PRLR, IQGAP2, ZNF439, ESR1, ZNF493, AOX1, ZMAT1,
AGMO, RP11-124L9.2, ABCA8, FCHSD2, SERPINA6, CEP70, SLC41A2, SH2D6, ZNF396, ZNF33A, ASPA, GTF2IRD2, ZNF326, DDX43, GLT1D1, MAPDA, DYRK4, MTO1, FCN3, SPRYD4, PPP1R3E, BLNK, DCDC1, GRAMD1C, PCBD2,
BCKDHB, PPP4R4, UBAP1L, HCAR1, TNRC18P1, DNAJC24, SLC25A16, KATNAL2, KIAA2012, BIVM, NPM1P25, ABCA10, ANG, ARK2C, ABHD6, SP140L, KLHDC1, CYP4F3, STYX, WDFY4, SEPTIN14, ATXN7, EDNRB, OR4S1, SPATA6L,
NDRG2, CBR4, HOMER2, CEP63, ENPEP, SYNJ2BP, WFDC1, ZFP3, SLC10A5, USHBP1, MTIF3, SMOC1, THPO, BMPER, CRACR2A, AR, RP11-545J16.1, LDHAL6CP, PHC3, LRGUK, SLCO1B1, RNF130, CDO1, ZKSCAN1, ASGR1,
AC136352.1, KIAA0586, C9, FGL1, RP11-132A1.6, ZCWPW1, CFL2, RBMXL1, RP11-575N15.1, NRDE2, PRRG4, RBAK-RBAKDN, HFE, BCO2, KLF12, MACO1, GTF2IRD2B, ATP10B, PLSCR4, GBP7, ZNF554, HIVEP1, NKAPL, EFCC1, INMT-MINDY4,
COL6A6, IRAK4, NAPEPLD, CATSPER2, ZBTB25, LECT2, C11orf71, PNPLA4, RP11-568K15.1, NUDT12, ZNF264, SLC9B2, HIBCH, ACY1, KANSL1L, SLC6A12, OMA1, CATSPER3, SUCLG2, GATA3, ANGPTL1, PTGES3P2, UTS2B, SCML1, CIDEB,
ZNF385B, ABI2, MCCC1, TPMT, POU5F2, RUNDC3B, SLC25A13, MCCC2, C8B, RP11-548K23.11, COX18, PAH, RNF13, NADK2, SLC38A4, RP11-788M5.3, SHBG, GYG2P1, GBP4, ACTR3C, TUBE1, RPL5P30, PFKFB1, MLIP, ZNF780B,
BCAS3, ACSM2A, ZNF366, NOSTRIN, CLEC4M, RBBP9, TDRD6, GYS2, PHYHD1, MRPS22, HELB, RP11-64D22.1, BRIX1P1, MAOB, CCDC150, GOLGA8N, XRN1, PNPO, ZNF641, HLF, RP11-557C9.1, XDH, PAN2, CES5A, SLC46A3

Transcription factor: ZNF662 (zinc finger protein 662)
